Organism: Gallus gallus
Source: Gene Ontology annotations
Aspect: biological process
Evidence codes: IEA electronic annotation

Genes annotated directly (1):
- ITGA3 (integrin subunit alpha 3): involved in, IEA

Further genes annotated to more specific terms (8):
- A0A1D5PL70
- CD34 (CD34 molecule)
- JCHAIN (joining chain of multimeric IgA and IgM)
- KIRREL1 (kirre like nephrin family adhesion molecule 1)
- MYO1E (myosin IE)
- SULF1 (sulfatase 1)
- SULF2 (sulfatase 2)
- TBC1D8B (TBC1 domain family member 8B)

GO term: renal filtration
A renal system process in which fluid circulating through the body is filtered through a barrier system.
Identifier: GO:0097205
Parent terms: is a renal system process
Child terms with annotated genes: glomerular filtration (8)
